Gene set: establishment of cell polarity
Species: Homo sapiens
Database: Harmonizome dataset GO Biological Process Annotations 2015
Description: The specification and formation of anisotropic intracellular organization or cell growth patterns. (Gene Ontology, GO_0030010)
Link: http://amigo.geneontology.org/amigo/term/GO:0030010
Set type: biological process

Genes (52):
- PARD3 (par-3 family cell polarity regulator)
- PRKCI (protein kinase C iota)
- EPHB1 (EPH receptor B1)
- FERMT1 (FERM domain containing kindlin 1)
- FOXF1 (forkhead box F1)
- IGF1R (insulin like growth factor 1 receptor)
- DOCK2 (dedicator of cytokinesis 2)
- EZR (ezrin)
- CYTH1 (cytohesin 1)
- PTK7 (protein tyrosine kinase 7 (inactive))
- BRSK1 (BR serine/threonine kinase 1)
- PRKCZ (protein kinase C zeta)
- CYTH3 (cytohesin 3)
- GBF1 (golgi brefeldin A resistant guanine nucleotide exchange factor 1)
- RAB11FIP2 (RAB11 family interacting protein 2)
- MPP7 (MAGUK p55 scaffold protein 7)
- WNT7A (Wnt family member 7A)
- STK11 (serine/threonine kinase 11)
- AMOTL1 (angiomotin like 1)
- FRMD4B (FERM domain containing 4B)
- BRSK2 (BR serine/threonine kinase 2)
- PTK2 (protein tyrosine kinase 2)
- FBF1 (Fas binding factor 1)
- KIF26B (kinesin family member 26B)
- FRMD4A (FERM domain containing 4A)
- SHH (sonic hedgehog signaling molecule)
- RAP2A (RAP2A, member of RAS oncogene family)
- CCL21 (C-C motif chemokine ligand 21)
- SCRIB (scribble planar cell polarity protein)
- FGF13 (fibroblast growth factor 13)
- CCR7 (C-C motif chemokine receptor 7)
- CCL19 (C-C motif chemokine ligand 19)
- MAP1B (microtubule associated protein 1B)
- WWC1 (WW and C2 domain containing 1)
- JAM3 (junctional adhesion molecule 3)
- DOCK7 (dedicator of cytokinesis 7)
- FOXJ1 (forkhead box J1)
- WEE1 (WEE1 G2 checkpoint kinase)
- ARHGEF11 (Rho guanine nucleotide exchange factor 11)
- ARF6 (ARF GTPase 6)
- AMOT (angiomotin)
- MYO9B (myosin IXB)
- MYH9 (myosin heavy chain 9)
- SYNE4 (spectrin repeat containing nuclear envelope family member 4)
- SDCCAG8 (SHH signaling and ciliogenesis regulator SDCCAG8)
- LAMA1 (laminin subunit alpha 1)
- TCF15 (transcription factor 15)
- SNX27 (sorting nexin 27)
- GSK3B (glycogen synthase kinase 3 beta)
- CFL1 (cofilin 1)
- RAB10 (RAB10, member RAS oncogene family)
- MARK2 (microtubule affinity regulating kinase 2)
